tail skin
Mus musculus, Alliance of Genome Resources curated wild-type expression

Identifier: EMAPA:36502
Parent terms: part of tail; part of skin
Child terms with annotated genes: tail dermis (1); tail epidermis (1)
Aspect: anatomical structure

Genes expressed here (3):
- Sbsn (suprabasin): (TS24, RNA in situ) PMID:32884021
- Mrc1 (mannose receptor, C type 1): (TS28, immunohistochemistry) PMID:27464987
- Cd68 (CD68 antigen): (TS28, immunohistochemistry) PMID:27464987

Further genes annotated to more specific terms (2):
- Krtap13 (keratin associated protein 13)
- Lyve1 (lymphatic vessel endothelial hyaluronan receptor 1)
